# larval heart development

Organism: Danio rerio
Source: ZFIN single-gene phenotypes, by affected structure or process
Aspect: biological process

The process whose specific outcome is the progression of the larval heart over time, from its formation to the mature structure. In Drosophila the larval heart (dorsal vessel) is a continuous tube of mesodormal cells that runs beneath the dorsal midline of the epidermis, divided into an anterior aorta and a posterior heart proper.

Genes whose perturbation gives this phenotype (1):
- tdgf1 (teratocarcinoma-derived growth factor 1): (decreased process quality) WT + MO1-tdgf1 ZDB-PUB-160415-6

Identifier: GO:0007508
Parent terms: is a heart development; part of larval development
